Organism: Homo sapiens
Source: Alliance of Genome Resources disease annotations
Evidence codes: IAGP association of genotype and phenotype

Associated genes (1):
- SLC25A22 (solute carrier family 25 member 22): implicated, IAGP

Disease: developmental and epileptic encephalopathy 3
A developmental and epileptic encephalopathy characterized by onset in the first months of life of erratic, typically myoclonic, refractory seizures that has material basis in homozygous or compound heterozygous mutation in the SLC25A22 gene on chromosome 11p15.
Identifier: DOID:0080440
Synonyms: DEE3; early infantile epileptic encephalopathy 3; EIEE3; neonatal myoclonic epilepsy with suppression-burst pattern; SLC25A22-RELATED DISORDER
Parent terms: is a early infantile epileptic encephalopathy; is a autosomal recessive disease; is a developmental and epileptic encephalopathy; is a early myoclonic encephalopathy
